# synaptic vesicle docking (GO:0016081)

Organism: Rattus norvegicus
Source: miEAA, GO Annotations indirect mature

microRNAs (6):
- rno-miR-29b-3p
- rno-miR-29c-3p
- rno-miR-298-5p
- rno-miR-24-3p
- rno-miR-497-5p
- rno-miR-29a-3p
